Set: LINC01342
Species: Homo sapiens
Database: Enrichr library lncHUB lncRNA Co-Expression
Set type: genes whose expression correlates most with the named gene across public RNA-seq samples
Resource: https://amp.pharm.mssm.edu/lnchub/

Genes (100):
REPIN1, SLC35E4, PPDPF, R3HDML, C9orf152, TMEM63A, DGAT1, YBX2, COX19, CALML4, NOL4L, GAL3ST2, NOXO1, OMP, ARHGEF16, MYO7B, BCL2L14, SPACA4, PRXL2B, ELF3, EFNA2, FBXL6, SLC26A6, TMEM238, FUT5,
MISP, ADAT3, DHX34, MISP3, IHH, LLGL2, CDC42EP5, ADAP1, CLDN3, CAPN15, PROSER1, CAPN10, EPHB2, CNKSR1, BCL2L15, PLPP2, BICDL2, FHIP1B, MST1R, OVOL2, ST14, TJP3, SAXO5, CASP6, ENTPD6,
B3GNT3, TOR4A, RPS2, ARHGAP8, SACK1E, MMEL1, EPCAM, PRR15L, GMDS, FUT2, GPR35, MNX1, CDX2, FUT3, PRSS8, DFFB, C1orf159, TSPAN15, AP1M2, PKP2, ATP2C2, TPRN, MUC13, EPS8L3, CAMSAP3,
CRACR2B, ANO9, ARRDC1, VIL1, PRR5-ARHGAP8, ASCL2, BAIAP2L2, WDR90, KRTCAP3, IL17RE, PDX1, RNF43, UCKL1, SRMS, CDX1, CLCN2, SLC29A2, TRABD2A, MYH14, SPIRE2, CLDN7, SMIM22, KRTAP5-1, TSPAN8, ATP10B
